GO term: neutrophil aggregation
Species: Bos taurus
Database: Gene Ontology annotations
Description: The adhesion of one neutrophil to one or more other neutrophils via adhesion molecules.
Identifier: GO:0070488
Synonyms: neutrocyte aggregation; neutrophil leucocyte aggregation; neutrophil leukocyte aggregation; neutrophilic leucocyte aggregation; neutrophilic leukocyte aggregation
Parent terms: is a leukocyte aggregation
Aspect: biological process
Evidence codes: IBA biological aspect of ancestor; IEA electronic annotation; ISS sequence or structural similarity

Genes annotated directly (2):
- S100A8 (S100 calcium binding protein A8): involved in, ISS; IBA; IEA
- S100A9 (S100 calcium binding protein A9): involved in, IBA; IEA; ISS
